# negative regulation of NK T cell activation

Organism: Rattus norvegicus
Source: Gene Ontology annotations
Aspect: biological process
Evidence codes: ISO sequence orthology

Any process that stops, prevents, or reduces the frequency, rate or extent of natural killer T cell activation.

Genes annotated directly (2):
- Cd300a (Cd300a molecule): involved in, ISO
- Lgals3 (galectin 3): involved in, ISO

Further genes annotated to more specific terms (1):
- Zbtb7b (zinc finger and BTB domain containing 7B)

Identifier: GO:0051134
Synonyms: down regulation of NK T cell activation; down-regulation of NK T cell activation; downregulation of NK T cell activation; negative regulation of natural killer T cell activation; negative regulation of natural T cell activation; negative regulation of NK T lymphocyte activation
Parent terms: is a negative regulation of alpha-beta T cell activation; is a regulation of NK T cell activation
Regulates: negatively regulates NK T cell activation
Child terms with annotated genes: negative regulation of NK T cell proliferation (1)
